# gga-miR-1694

Organism: Gallus gallus
Source: miRDB v6.0
Method: targets predicted by MirTarget, scored from 50 to 100; a score above 80 is most likely real

Predicted targets, score 80 to 90 (6):
- PDYN (prodynorphin)
- SEPTIN6 (septin 6)
- MARVELD2 (MARVEL domain containing 2)
- EOMES (eomesodermin)
- CHRNA7 (cholinergic receptor nicotinic alpha 7 subunit)
- CIAO2A (cytosolic iron-sulfur assembly component 2A)

Transcript models since retired from RefSeq, score 80 or more (1):
- XM_003642463
